# respiratory chain complex iv

Organism: Homo sapiens
Source: Harmonizome dataset COMPARTMENTS Text-mining Protein Localization Evidence Scores
Set type: cellular component
Association: protein-cellular component associations from automated text-mining of biomedical literature
Measurement: association by text-mining

A part of the respiratory chain, containing the 13 polypeptide subunits of cytochrome c oxidase, including cytochrome a and cytochrome a3. Catalyzes the oxidation of reduced cytochrome c by dioxygen (O2). (Gene Ontology, GO_0045277)

Genes (65):
CAMKMT, PREPL, COX20, PPM1B, COX4I1, COX4I2, COA5, SCO2, SCO1, SLC3A1, SURF1, PATZ1, COX10, PRELID1, COX6A2, PLCE1, COX18, COX5B, COX15, NR1D2, SIM2, PTGS1, TMEM70, SNPH, CS,
COX5A, COX17, NOTO, HSD17B10, IMMT, AFG3L2, TIMM10, TIMM9, DLST, LRPPRC, SPG7, ACAA2, TFAM, MIXL1, SEPTIN9, TAFAZZIN, CLEC3A, CLEC2B, SLC27A1, CLEC10A, CDH23, HADH, ACAA1, CYP11B2, PHB2,
ALDH2, TRH, HTRA2, STXBP1, NRF1, OPA1, MFN1, ATP12A, UQCRFS1, ATP4A, PPARGC1A, CYP2E1, HMOX1, MBP, BDNF
